corneal dystrophy
Homo sapiens, Rat Genome Database disease ontology annotations

Bilateral hereditary disorders of the cornea, usually autosomal dominant, which may be present at birth but more frequently develop during adolescence and progress slowly throughout life. Central macular dystrophy is transmitted as an autosomal recessive defect.

Identifier: DOID:2566
Synonyms: CORNEAL DYSTROPHY, DOMINANT/RECESSIVE; Corneal Stromal Dystrophy; Groenouw's Dystrophies; Groenouw Dystrophies; hereditary corneal dystrophies; hereditary corneal dystrophy
Parent terms: is a corneal disease; is a Hereditary Eye Diseases
Child terms with annotated genes: Bietti crystalline corneoretinal dystrophy (3); epithelial and subepithelial dystrophy (7); epithelial-stromal TGFBI dystrophy (5); stromal dystrophy (4); corneal endothelial dystrophy (10); posterior polymorphous corneal dystrophy (6); foveal hypoplasia 1 (1); aniridia 1 (3); Sveinsson chorioretinal atrophy (2); corneal dystrophy-perceptive deafness syndrome (1); spondylometaphyseal dysplasia with corneal dystrophy (1); Microcornea, Myopic Chorioretinal Atrophy, and Telecanthus (1); EDICT Syndrome (1); Ichthyosiform Erythroderma, Corneal Involvement, Deafness (1); Congenital Corneal Opacities, Cornea Guttata, and Corectopia (1)
Evidence codes: EXP inferred from experiment; IAGP association of genotype and phenotype; ISS sequence or structural similarity

Genes annotated directly (14):
- VSX1 (visual system homeobox 1): EXP from CTD PMID:11978762; IAGP PMID:11978762; IAGP PMID:15051220
- UBIAD1 (UbiA prenyltransferase domain containing 1): IAGP from ClinVar
- TACSTD2 (tumor associated calcium signal transducer 2): IAGP PMID:10192395; IAGP from ClinVar PMID:17167402
- CYP1B1 (cytochrome P450 family 1 subfamily B member 1): IAGP from ClinVar PMID:25741868
- SLC4A11 (solute carrier family 4 member 11): IAGP from ClinVar; IAGP from ClinVar PMID:18024964; IAGP from ClinVar PMID:20848555; 5 more
- CYP4V2 (cytochrome P450 family 4 subfamily V member 2): IAGP from ClinVar; IAGP from ClinVar PMID:15042513; IAGP from ClinVar PMID:15937078; 1 more
- GRHL2 (grainyhead like transcription factor 2): IAGP from ClinVar PMID:29499165
- KRT12 (keratin 12): susceptibility, IAGP PMID:9171831
- ELOVL4 (ELOVL fatty acid elongase 4): IAGP PMID:11726641
- TGFBI (transforming growth factor beta induced): IAGP from ClinVar; IAGP from ClinVar PMID:10798644; IAGP from ClinVar PMID:11024425; 7 more
- KERA (keratocan): IAGP PMID:10802664
- ZEB1 (zinc finger E-box binding homeobox 1): IAGP from ClinVar; IAGP from ClinVar PMID:16252232; IAGP from ClinVar PMID:25741868
- CHST6 (carbohydrate sulfotransferase 6): IAGP from ClinVar PMID:25741868
- SPARCL1 (SPARC like 1): IAGP from ClinVar

Further genes annotated to more specific terms (28):
- ABCA4 (ATP binding cassette subfamily A member 4)
- ADAMTS18 (ADAM metallopeptidase with thrombospondin type 1 motif 18)
- AGBL1 (AGBL carboxypeptidase 1)
- AP1B1 (adaptor related protein complex 1 subunit beta 1)
- C3 (complement C3)
- CDKN1A (cyclin dependent kinase inhibitor 1A)
- CLU (clusterin)
- COL17A1 (collagen type XVII alpha 1 chain)
- COL8A2 (collagen type VIII alpha 2 chain)
- DCN (decorin)
- ELP4 (elongator acetyltransferase complex subunit 4)
- GSN (gelsolin)
- KRT3 (keratin 3)
- LOXHD1 (lipoxygenase homology PLAT domains 1)
- MCOLN1 (mucolipin TRP cation channel 1)
- MIR184 (microRNA 184)
- OVOL2 (ovo like zinc finger 2)
- PAX6 (paired box 6)
- PIKFYVE (phosphoinositide kinase, FYVE-type zinc finger containing)
- PLCB3 (phospholipase C beta 3)
- PRDX3 (peroxiredoxin 3)
- SEMA4A (semaphorin 4A)
- TBCD (tubulin folding cofactor D)
- TCF4 (transcription factor 4)
- TEAD1 (TEA domain transcription factor 1)
- TH (tyrosine hydroxylase)
- WT1 (WT1 transcription factor)
- ZFHX4 (zinc finger homeobox 4)
